# NCI-H520

Organism: Homo sapiens
Source: Enrichr library DepMap WG CRISPR Screens Broad CellLines 2019
Set type: genes whose CRISPR knockout reduces the fitness of a cancer cell line
Resource: https://depmap.org/

Genes (462):
GNB2, DOCK5, LRCH4, COL9A3, RNF224, PEDS1, VCL, EIF3J, FIS1, TUBB4B, WASHC4, GPATCH3, SLCO4A1, COMMD6, ADAT3, RAB21, VPS72, ACOX1, DEGS1, AFDN, IFNLR1, VSIG10L, BIRC6, CIZ1, DDX39A,
YWHAE, PEF1, LSM10, SMAGP, SETD5, CDC25A, GFPT1, KRT31, ERGIC2, ZNF593, KDELR1, RXRA, CHLSN, BRAT1, PTPN1, PIGT, ARHGEF5, HELZ2, ACLY, TTC7A, KCNA10, BCAR3, KLF10, ACTL7A, TRMT6,
DIDO1, COQ6, TFPT, LRRC15, UGP2, ATP1B3, SLC4A1AP, CLK2, H3-3B, SMARCA4, PI4KB, COMMD5, ACACA, FGFR1OP2, ESPN, LIN54, TMT1A, UQCC2, CYB5R4, RNF123, ACTR3, CYP2W1, KEAP1, DNAI7, KRTAP9-4,
SRD5A1, PLTP, KDM1A, TEKTL1, BBLN, SERINC3, FCHO2, DENND4C, POC1B, HS6ST1, IRAG2, ITIH4, MTX2, SPATA13, FCHO1, POTEI, MGAT1, NWD1, MSRB1, ATP6V0E1, PAK2, PIP5K1A, DDRGK1, CYB5B, DDN,
UAP1, SAMD11, SLC35G6, SNX17, PPP4R3A, SNRPA, AP2B1, MEAK7, PLEKHN1, NDUFS8, ARHGAP29, SLC38A2, USHBP1, YWHAZ, OR4D9, ATG4D, WASHC3, RNF25, CA7, LCMT1, KMT5A, DNAJC13, AIF1L, CSDE1, LCN8,
SLC16A5, BCAS4, LARP4, ZNF705A, SNAI2, TNNC1, PPARG, UBA6, PFKFB4, LARP1, GTF2H2, CERCAM, PRKAR2A, IMPDH1, GRK2, ATP6V0D1, ASS1, ATIC, NCOA4, IER3, RAC3, PFAS, ATXN7L3, NCOA5, SREBF1,
ZNF792, STAMBP, FBP1, ARF6, DHFR2, FAAP20, CPAMD8, PABIR1, NAPRT, FTH1, GART, ABCD3, B3GNT3, BRI3, EZR, PRAMEF5, STT3B, VPS36, TYMS, SLK, NEMF, FAM161B, SOX15, FOXN4, SPDYE1,
KLF5, FOSL1, WDR48, PSG8, ARMH3, DERL2, ABHD12, GDI2, BRMS1, CYRIB, TRIR, AKT2, MED16, YAP1, RBM5, ST6GALNAC4, PEX11B, DPF2, SMARCC1, RSU1, POC5, SHISA5, NUDT17, SPTLC2, CCDC93,
ZFAND5, IGSF3, CEBPB, COMMD3, LARP7, RAP1B, YME1L1, ANKRD17, RPIA, BACC1, TMEM165, POLQ, ANKS6, AMD1, INTS12, MIGA2, HOXA3, SLC4A7, FBXW9, RIPOR3, EPC2, RAB7A, PEX1, TMEM38A, TYW1B,
CDK12, ARHGAP5, ITGB5, ITGA3, LTBP3, TPPP, SPTSSA, RPL22, ROPN1L, OGDH, FASN, PSAT1, MED24, TMEM54, PXN, TFAP2C, KRAS, C16orf95, PARVA, TP53BP2, MYH7B, CCR5, CMIP, INSL3, FPGS,
WWTR1, DDX17, DFFB, CAMSAP2, RELA, ZNF83, STN1, PICALM, DPM1, RRAGC, GOLGA2, CYFIP1, FOXL2, TMEM82, UBE2J2, FERMT1, AKR7A3, TNS3, WNT7A, EAF1, UPK3BL1, SQLE, POC1A, IQCH, MAPKAP1,
DPP7, CA5A, TUSC2, TULP1, ARID1A, PRKCI, CABP4, TBC1D5, CTAGE9, ANKLE1, TMA7, STT3A, YIPF2, FABP5, CRK, SLC1A5, ZC3H3, UPF3A, GPHRA, ZNF133, UFC1, EXTL2, PTAR1, ELAVL1, FOXM1,
CTNND1, FNDC11, LYPD2, CALCB, KRTCAP2, RAB22A, ZBTB39, SAMD4B, OR2A1, ATMIN, RAB10, CERS2, TRIP13, CTNNA1, SLC2A1, PTRH1, PDE4A, XTBD1, ODAD1, EHBP1L1, TFAP4, KRT10-AS1, OGFR, SLC27A1, MAP2K1,
LLPH, MTR, SLC29A4, PYGL, CST3, AGO2, TPM4, KCTD10, RAB14, NSD2, TSC22D2, FIBP, ANKRD11, COL17A1, RSPH10B2, ARHGEF7, ORMDL2, ILK, NISCH, LAMTOR1, ACSL3, TMEM167A, C16orf86, PDCL, PCNX3,
UBE2K, PEX26, RAP1A, MOK, GTF3C3, RBPJL, SEPHS1, PMEPA1, TMED10, LINC02909, SP2, ZGPAT, OST4, KIAA1143, PRAMEF17, CS, MAPK15, PSMD9, FH, CABLES2, TREML2, PARD6B, MYO9B, APC, IGFLR1,
NPC1L1, F11R, TAF3, WASHC5, GET4, NMNAT1, MZF1, ADAR, NR2F6, TWF2, NUFIP1, RPS26, CYP4F11, CWC25, GABPB2, GOLGA8N, REC8, ITGB1, EFR3A, GGNBP2, TIPRL, ADNP, CAMSAP1, COQ5, SLC25A22,
PHKG1, CCNC, C19orf67, UTP6, TMEM240, PARP10, SLC6A6, UBE4B, PFDN4, XPOT, ENTPD2, MZT2A, SLC9A3, CAPRIN1, DPH1, CASTOR3P, CARD10, TRIM28, KCNG1, ABCF2, CHUK, MYBL1, KIF20B, CDH1, ATP5MC1,
ARID5A, ADSS2, COMMD2, DPPA2, SLC3A2, CYP26C1, PAICS, USE1, RFK, RAB18, RHOA, MED25, ARPC2, LIN37, CST2, SSR2, ZBTB7A, DVL1, ELF2, OBP2A, BSCL2, ZNF816, LIMS1, DUSP4, CNOT4,
NEDD9, OR4N2, CBFB, RAD1, PEX13, CD151, SCRT1, OR6C6, FBN3, BRPF1, CASKIN2, WDR38
